Disease: combined oxidative phosphorylation deficiency 35
Species: Homo sapiens
Database: Alliance of Genome Resources disease annotations
Description: A combined oxidative phosphorylation deficiency characterized by global developmental delay with intellectual disability, microcephaly, and early-onset seizures that has material basis in homozygous or compound heterozygous mutation in the TRIT1 gene on chromosome 1p34.2.
Identifier: DOID:0111464
Synonyms: COXPD35; TRIT1 DEFICIENCY; TRIT1-RELATED CONDITION
Parent terms: is a autosomal recessive disease; is a combined oxidative phosphorylation deficiency
Evidence codes: IAGP association of genotype and phenotype; IEA electronic annotation

Associated genes (1):
- TRIT1 (tRNA isopentenyltransferase 1): implicated, IAGP | implicated via orthology, IEA based on MOD5 (Sce)
